Organism: Gallus gallus
Source: miEAA, miRBase Seed family mature

microRNAs (2):
- gga-miR-1388a-3p
- gga-miR-1388b-3p

microRNA set: UCUCAGG
